Organism: Drosophila melanogaster
Source: FlyEnrichr library GO Molecular Function 2018
Set type: genes annotated to a Gene Ontology molecular function

Genes (31):
- Coq2 (Coenzyme Q biosynthesis protein 2)
- Polr1A (RNA polymerase I subunit A)
- Polr1B (RNA polymerase I subunit B)
- Polr1C (RNA polymerase I and III subunit C)
- Polr1D (RNA polymerase I and III subunit D)
- Polr1E (RNA polymerase I subunit E)
- Polr1F (RNA polymerase I subunit F)
- Polr1H (RNA polymerase I subunit H)
- Polr2A (RNA polymerase II subunit A)
- Polr2B (RNA polymerase II subunit B)
- Polr2C (RNA polymerase II subunit C)
- Polr2D (RNA polymerase II subunit D)
- Polr2E (RNA polymerase II, I and III subunit E)
- Polr2F (RNA polymerase II, I and III subunit F)
- Polr2G (RNA polymerase II subunit G)
- Polr2H (RNA polymerase II, I and III subunit H)
- Polr2I (RNA polymerase II subunit I)
- Polr2J (RNA polymerase II subunit J)
- Polr2K (RNA polymerase II, I and III subunit K)
- Polr2L (RNA polymerase II, I and III subunit L)
- Polr3A (RNA polymerase III subunit A)
- Polr3B (RNA polymerase III subunit B)
- Polr3C (RNA polymerase III subunit C)
- Polr3D (RNA polymerase III subunit D)
- Polr3E (RNA polymerase III subunit E)
- Polr3F (RNA polymerase III subunit F)
- Polr3I (RNA polymerase III subunit I)
- Polr3K (RNA polymerase III subunit K)
- PolrMT (RNA polymerase mitochondrial)
- Prim1 (DNA primase subunit 1)
- Prim2 (DNA primase subunit 2)

Gene set: DNA-directed 5'-3' RNA polymerase activity (GO:0003899)
